Organism: Homo sapiens
Source: Probes & Drugs

Targets (4):
- GABBR2 (gamma-aminobutyric acid type B receptor subunit 2): antagonist; biochemical pActivity 4.1
- MAPT (microtubule associated protein tau): biochemical pActivity 5.5
- TDP1 (tyrosyl-DNA phosphodiesterase 1): biochemical pActivity 7.8
- GABBR1 (gamma-aminobutyric acid type B receptor subunit 1): antagonist; biochemical pActivity 4.1

Compound: PD015460
